GO term: hydroxymethylglutaryl-CoA reductase (NADPH) activity
Species: Homo sapiens
Database: Gene Ontology annotations
Description: Catalysis of the reaction: (R)-mevalonate + CoA + 2 NADP+ = (S)-3-hydroxy-3-methylglutaryl-CoA + 2 H+ + 2 NADPH.
Identifier: GO:0004420
Parent terms: is a oxidoreductase activity, acting on the CH-OH group of donors, NAD or NADP as acceptor
Aspect: molecular function
Evidence codes: EXP inferred from experiment; IBA biological aspect of ancestor; IDA direct assay; IEA electronic annotation

Genes annotated directly (1):
- HMGCR (3-hydroxy-3-methylglutaryl-CoA reductase): enables, IDA PMID:21357570; IDA PMID:2991281; EXP PMID:36745799; EXP PMID:6995544; 2 more

Complexes and other annotated entities (1):
- HMG-CoA reductase complex: enables, IDA PMID:21357570
